lung epithelial cell differentiation
Homo sapiens, Harmonizome dataset GO Biological Process Annotations 2015

The process in which a relatively unspecialized cell acquires specialized features of an epithelial cell that contributes to the epithelium of the lung. (Gene Ontology, GO_0060487)

Link: http://amigo.geneontology.org/amigo/term/GO:0060487
Set type: biological process

Genes (26):
AGR2, AIMP2, ASCL1, CREB1, EYA1, FGF10, FOXA1, FOXA2, FOXP4, GATA6, GPSM2, GRHL2, HOXA5, IGF1, INSC, KLF2, NFIB, NKX2-1, NUMA1, NUMB, RBPJ, SAV1, SOX9, SPDEF, THRA,
THRB
